Gene set: TG(20:0/22:2(13Z,16Z)/20:2n6)
Species: Homo sapiens
Database: Harmonizome dataset HMDB Metabolites of Enzymes
Link: http://www.hmdb.ca/metabolites/HMDB46010
Set type: metabolite
Association: protein-metabolite associations by manual literature curation
Measurement: association by literature curation

Genes (34):
CES1, DGAT1, MTTP, MOGAT1, LIPC, CETP, CD36, P4HB, APOB, CPT1A, PNLIPRP2, PNPLA4, DGAT2, CEL, LIPF, PNLIPRP1, CPT2, LPL, APOE, APOC3, APOA4, LIPG, MOGAT3, MOGAT2, PLB1,
LIPE, CPT1B, APOA1, MGLL, PNLIP, APOA5, SLC27A1, PNPLA3, LIPA
